positive regulation of membrane potential
Sus scrofa, Gene Ontology annotations

Any process that activates or increases the frequency, rate or extent of establishment or extent of a membrane potential, the electric potential existing across any membrane arising from charges in the membrane itself and from the charges present in the media on either side of the membrane.

Identifier: GO:0045838
Synonyms: elevation of membrane potential; up regulation of membrane potential; up-regulation of membrane potential; upregulation of membrane potential
Parent terms: is a regulation of membrane potential
Child terms with annotated genes: positive regulation of mitochondrial membrane potential (1)
Aspect: biological process
Evidence codes: IEA electronic annotation

Genes annotated directly (1):
- VPS54 (VPS54 subunit of GARP complex): involved in, IEA

Further genes annotated to more specific terms (1):
- VCP (valosin containing protein)
